Relations of Homo sapiens STK17A in curated interaction databases, through Pathway Commons

STK17A interacts with ARK2N (BioGRID) [PMID 36736316]; BCLAF1 (BioGRID) [PMID 36736316]; BUB3 (BioGRID) [PMID 36736316]; CEP170 (BioGRID) [PMID 36736316]; DCAF7 (BioGRID) [PMID 36736316]; DDX41 (BioGRID) [PMID 36736316]; EIF3D (BioGRID) [PMID 36736316]; EIF3K (BioGRID) [PMID 36736316]; FASLG (BioGRID) [PMID 19807924]; FBRS (BioGRID) [PMID 36736316]; GNL1 (BioGRID) [PMID 36736316]; GPATCH2 (BioGRID) [PMID 36736316]; GPATCH2L (BioGRID) [PMID 36736316]; HDGFL2 (BioGRID) [PMID 36736316]; NKAPD1 (BioGRID) [PMID 36736316]; NOLC1 (BioGRID) [PMID 36736316]; PRPF31 (BioGRID) [PMID 36736316]; PSMD6 (BioGRID) [PMID 36736316]; RIGI (BioGRID) [PMID 32513696]; RNF2 (BioGRID) [PMID 36736316]; SDAD1 (BioGRID) [PMID 36736316]; SQSTM1 (BioGRID) [PMID 32265222]; TRAF6 (BioGRID) [PMID 32265222]; TRIM25 (BioGRID) [PMID 29117863]; TRIM67 (BioGRID) [PMID 36215168].